Organism: Homo sapiens
Source: Harmonizome dataset DISEASES Text-mining Gene-Disease Association Evidence Scores
Set type: disease
Association: gene-disease associations from automated text-mining of biomedical literature
Measurement: association by text-mining

Genes (11):
- RDH11 (retinol dehydrogenase 11)
- COL17A1 (collagen type XVII alpha 1 chain)
- STAT6 (signal transducer and activator of transcription 6)
- BTK (Bruton tyrosine kinase)
- CSF3 (colony stimulating factor 3)
- ALK (ALK receptor tyrosine kinase)
- F5 (coagulation factor V)
- FGF2 (fibroblast growth factor 2)
- ACP3 (acid phosphatase 3)
- CSF2 (colony stimulating factor 2)
- HLA-C (major histocompatibility complex, class I, C)

Set: ecthyma
